Organism: Mus musculus
Source: miEAA, GO Annotations indirect mature

microRNAs (11):
mmu-miR-344f-5p, mmu-miR-30c-5p, mmu-miR-30d-5p, mmu-miR-30b-5p, mmu-miR-802-5p, mmu-miR-503-5p, mmu-miR-30a-5p, mmu-miR-26a-5p, mmu-miR-384-5p, mmu-miR-30e-5p, mmu-miR-223-3p

microRNA set: tertiary branching involved in mammary gland duct morphogenesis (GO:0060748)
